Organism: Rattus norvegicus
Source: Gene Ontology annotations
Aspect: biological process
Evidence codes: IBA biological aspect of ancestor; IDA direct assay; IEA electronic annotation; IMP mutant phenotype; ISO sequence orthology; ISS sequence or structural similarity

Genes annotated directly (8):
- Abra (actin-binding Rho activating protein): involved in, IEA; ISS; IBA; ISO
- Akap13 (A-kinase anchoring protein 13): involved in, ISS; IBA; ISO
- F2rl1 (F2R like trypsin receptor 1): involved in, ISS; IBA; IEA; ISO
- Lpar1 (lysophosphatidic acid receptor 1): acts upstream of or within, ISO | involved in, ISS; ISO
- Lpar2 (lysophosphatidic acid receptor 2): acts upstream of or within, ISO
- Ngfr (nerve growth factor receptor): involved in, IDA PMID:18786176
- Pdgfrb (platelet derived growth factor receptor beta): involved in, IMP PMID:18561944
- Prag1 (PEAK1 related kinase activating pseudokinase 1): involved in, IMP PMID:16481321

Genes annotated directly: involved in, IEA; ISO (5):
- Sema4d (semaphorin 4D)
- Arhgef10 (Rho guanine nucleotide exchange factor 10)
- Plxnb1 (plexin B1)
- Fermt2 (FERM domain containing kindlin 2)
- Arhgef15 (Rho guanine nucleotide exchange factor 15)

Genes annotated directly: involved in, ISO (12):
- Fxr1 (FMR1 autosomal homolog 1)
- Gpr55 (G protein-coupled receptor 55)
- Arrb1 (arrestin, beta 1)
- F11r (F11 receptor)
- Erbb2 (erb-b2 receptor tyrosine kinase 2)
- Apoa1 (apolipoprotein A1)
- Gpr4 (G protein-coupled receptor 4)
- Arhgef5 (Rho guanine nucleotide exchange factor 5)
- Synpo2l (synaptopodin 2-like)
- Tek (TEK receptor tyrosine kinase)
- Csnk1a1 (casein kinase 1, alpha 1)
- Mcf2l (MCF.2 cell line derived transforming sequence-like)

Genes annotated directly: involved in, ISS; ISO (5):
Robo1, F2r, Col3a1, Adgrg1, Rtn4r

GO term: positive regulation of Rho protein signal transduction
Any process that activates or increases the frequency, rate or extent of Rho protein signal transduction.
Identifier: GO:0035025
Synonyms: up regulation of Rho protein signal transduction; up-regulation of Rho protein signal transduction; upregulation of Rho protein signal transduction
Parent terms: is a regulation of Rho protein signal transduction; is a positive regulation of small GTPase mediated signal transduction
Regulates: positively regulates Rho protein signal transduction
